benign recurrent intrahepatic cholestasis 1
Drosophila melanogaster, Alliance of Genome Resources disease annotations

A benign recurrent intrahepatic cholestasis characterized by typically autosomal recessive inheritance that has material basis in mutation in the ATP8B1 gene on chromosome 18q.

Identifier: DOID:0070231
Synonyms: BENIGN RECURRENT INTRAHEPATIC CHOLESTASIS TYPE 1; BRIC1; BRIC type 1; Summerskill syndrome
Parent terms: is a autosomal recessive disease; is a benign recurrent intrahepatic cholestasis
Evidence codes: IEA electronic annotation

Associated genes (1):
- ATP8B (ATPase 8B): implicated via orthology, IEA based on ATP8B1 (Hsa)
